Organism: Mus musculus
Source: miEAA, GO Annotations indirect mature

microRNAs (2):
- mmu-miR-297a-5p
- mmu-miR-758-3p

microRNA set: positive regulation of adherens junction organization (GO:1903393)
